microRNA set: Highly expressed in Smooth muscle cell colon
Species: Rattus norvegicus
Database: miEAA, Cellular miRNAome Highly expressed mature

microRNAs (11):
- rno-let-7c-5p
- rno-miR-100-5p
- rno-miR-222-3p
- rno-miR-99b-5p
- rno-miR-21-5p
- rno-miR-22-3p
- rno-miR-143-3p
- rno-miR-10a-5p
- rno-miR-127-3p
- rno-miR-92a-3p
- rno-let-7f-5p
